Organism: Mus musculus
Source: PathWhiz, Enrichment Map gene sets
Note: members projected from human orthologs

Genes (25):
- Pomc (pro-opiomelanocortin-alpha)
- Scn10a (sodium channel, voltage-gated, type X, alpha)
- Atp1b1 (ATPase, Na+/K+ transporting, beta 1 polypeptide)
- Cacnb1 (calcium channel, voltage-dependent, beta 1 subunit)
- Scn1b (sodium channel, voltage-gated, type I, beta)
- Slc6a2 (solute carrier family 6 (neurotransmitter transporter, noradrenalin), member 2)
- Slc6a4 (solute carrier family 6 (neurotransmitter transporter, serotonin), member 4)
- Chrnb2 (cholinergic receptor nicotinic beta 2 subunit)
- Chrna4 (cholinergic receptor, nicotinic, alpha polypeptide 4)
- Atp1b3 (ATPase, Na+/K+ transporting, beta 3 polypeptide)
- Adra1a (adrenergic receptor, alpha 1a)
- Cacna1a (calcium channel, voltage-dependent, P/Q type, alpha 1A subunit)
- Atp1a1 (ATPase, Na+/K+ transporting, alpha 1 polypeptide)
- Atp1a3 (ATPase, Na+/K+ transporting, alpha 3 polypeptide)
- Kcnd2 (potassium voltage-gated channel, Shal-related family, member 2)
- Grin2a (glutamate receptor, ionotropic, NMDA2A (epsilon 1))
- Grin1 (glutamate receptor, ionotropic, NMDA1 (zeta 1))
- Htr1a (5-hydroxytryptamine (serotonin) receptor 1A)
- Oprm1 (opioid receptor, mu 1)
- Atp1b2 (ATPase, Na+/K+ transporting, beta 2 polypeptide)
- Pcsk2 (proprotein convertase subtilisin/kexin type 2)
- Atp1a2 (ATPase, Na+/K+ transporting, alpha 2 polypeptide)
- Drd1 (dopamine receptor D1)
- Slc6a3 (solute carrier family 6 (neurotransmitter transporter, dopamine), member 3)
- Cacna2d2 (calcium channel, voltage-dependent, alpha 2/delta subunit 2)

Pathway: Propoxyphene Action Pathway
Identifier: PW000649
